GO term: positive regulation of immune effector process
Species: Homo sapiens
Database: Gene Ontology annotations
Description: Any process that activates or increases the frequency, rate, or extent of an immune effector process.
Identifier: GO:0002699
Synonyms: up regulation of immune effector process; up-regulation of immune effector process; upregulation of immune effector process
Parent terms: is a positive regulation of immune system process; is a regulation of immune effector process
Regulates: positively regulates immune effector process
Child terms with annotated genes: positive regulation of production of molecular mediator of immune response (115); positive regulation of leukocyte mediated immunity (128); positive regulation of mast cell activation involved in immune response (1); positive regulation of leukocyte degranulation (22); positive regulation of memory T cell differentiation (9); positive regulation of T-helper 1 cell differentiation (4); positive regulation of T-helper 2 cell differentiation (6); positive regulation of complement activation (11); positive regulation of respiratory burst involved in inflammatory response (2); positive regulation of immune complex clearance by monocytes and macrophages (2); positive regulation of plasma cell differentiation (4); positive regulation of MDA-5 signaling pathway (4); positive regulation of opsonization (16); positive regulation of T-helper 17 cell differentiation (12); positive regulation of T cell activation via T cell receptor contact with antigen bound to MHC molecule on antigen presenting cell (3)
Aspect: biological process
Evidence codes: IEA electronic annotation

Genes annotated directly (1):
- MALT1 (MALT1 paracaspase): involved in, IEA

Further genes annotated to more specific terms (231):
ADORA3, ANKRD17, ANXA1, AP1G1, ARID5A, AZGP1, B2M, BCL10, BRD2, BRD4, BTK, C2, C3, C4A, C4B, CADM1, CCL19, CCR2, CD160, CD177, CD1A, CD1B, CD1C, CD1D, CD1E,
CD226, CD244, CD46, CD55, CD7, CD74, CD80, CD81, CD86, CFB, CFHR1, CFHR2, CFHR5, CFP, CLCF1, CLEC7A, CLNK, COLEC10, COLEC11, CR1, CRTAM, CYRIB, DDRGK1, DDX1, DDX21,
DDX60, DEFB131A, DENND1B, DHX36, DHX58, DNAJB9, EP300, EPHB2, F2RL1, FADD, FBXO38, FCN1, FCN2, FCN3, FFAR2, FFAR3, FGR, FZD5, GAB2, GALNT2, GATA1, GATA2, GPI, HK1, HLA-A,
HLA-B, HLA-C, HLA-DMB, HLA-DRA, HLA-DRB1, HLA-DRB3, HLA-E, HLA-F, HLA-G, HLA-H, HMCES, HSPD1, HTR2A, IL10, IL12A, IL12B, IL12RB1, IL13, IL17A, IL17F, IL18, IL18R1, IL1B, IL1R1, IL2,
IL21, IL23A, IL23R, IL33, IL4, IL40, IL5, IL6, INAVA, IRF5, ITGAM, ITGB2, KIR2DL4, KIT, KLHL22, KLK3, KLRC1, KLRC2, KLRC3, KLRC4, KLRD1, KLRK1, KMT5B, KMT5C, LACC1,
LAMP1, LAPTM5, LBP, LGALS9, LILRB1, MAD2L2, MAP3K7, MASP1, MASP2, MAVS, MBL2, MIF, MIR21, MIR520B, MIR520E, MLH1, MR1, MSH2, MYO18A, MZB1, NCR3, NECTIN2, NFKBID, NFKBIZ, NLRP3,
NMU, NOD2, NOS2, NR4A3, OPA1, PAXIP1, PCK1, PGC, PHB1, PHB2, PIK3C3, PLA2G3, PLA2G5, PLCG2, PMS2, PRKAA1, PRKCZ, PTPRC, PVR, RAET1E, RAET1G, RAET1L, RARA, RASGRP1, RASGRP4,
RBP4, RIF1, RIGI, RPS19, RSAD2, RTN4, SASH3, SCIMP, SECTM1, SEMA7A, SH2D1B, SHLD1, SHLD2, SHLD3, SIRT1, SLAMF1, SLAMF6, SLC22A13, SLC7A5, SNX4, SOCS5, SPHK2, SPI1, STAP1, STX4,
STX7, STXBP1, TAC1, TBX21, TFRC, TGFB1, TICAM1, TLR9, TNF, TNFRSF14, TNFRSF4, TNFSF13, TNFSF4, TP53BP1, TRAF2, TRAF6, TREM2, TRIM6, TYROBP, ULBP1, ULBP2, ULBP3, USP17L2, VAMP7, VAMP8,
WNT5A, XBP1, XCL1, YWHAG, ZBTB1, ZP3
